Organism: Homo sapiens
Source: GenCC gene-disease validity submissions

Genes (3):
- FGA (fibrinogen alpha chain): definitive (autosomal dominant, Ambry Genetics); strong (autosomal dominant, Labcorp Genetics (formerly Invitae)) PMID:11354637 PMID:11739173; supportive (autosomal dominant, Orphanet) PMID:25320241
- FGB (fibrinogen beta chain): supportive (autosomal dominant, Orphanet) PMID:25320241
- FGG (fibrinogen gamma chain): strong (autosomal dominant, Labcorp Genetics (formerly Invitae)) PMID:14996011 PMID:23852822; supportive (autosomal dominant, Orphanet) PMID:25320241

Disease: familial dysfibrinogenemia
Identifier: MONDO:0014452
